Organism: Mus musculus
Source: miEAA, miRPathDB GO Biological process mature

microRNAs (1):
- mmu-miR-16-5p

microRNA set: positive regulation of calcium-mediated signaling
